# SKIV2L2

Organism: Homo sapiens
Source: miEAA, miRTarBase mature

microRNAs (2):
hsa-miR-26b-5p, hsa-miR-155-5p
